microRNA set: NONHSAG042393
Species: Homo sapiens
Database: miEAA, NPInter precursor

microRNAs (4):
- hsa-mir-421
- hsa-mir-107
- hsa-mir-6838
- hsa-mir-150
